GO term: glutamate-cysteine ligase catalytic subunit binding
Species: Bos taurus
Database: Gene Ontology annotations
Description: Binding to the catalytic subunit of glutamate-cysteine ligase.
Identifier: GO:0035226
Parent terms: is a enzyme binding
Aspect: molecular function
Evidence codes: IBA biological aspect of ancestor; IEA electronic annotation; ISS sequence or structural similarity

Genes annotated directly (1):
- GCLM (glutamate-cysteine ligase modifier subunit): enables, IEA; ISS; IBA
